Organism: Caenorhabditis elegans
Source: WormBase anatomy annotations

Genes expressed here (1):
- lin-42 (PAS domain-containing protein;Period protein homolog lin-42): WBPaper00003729

Structure: V1R.pppp
post-embryonic cell of pedigree V1R.pppp
Identifier: WBbt:0007403
Parent terms: is a post-embryonic cell
